# Dnmt3l (DNA methyltransferase 3-like)

Organism: Mus musculus
Source: RegNetwork

Targets (20):
Dnmt3b Dnmt1 Nanog Mat2a H3f3a H3c7 Amd1 H3c10 Mat2b Ahcyl1 H3c8 H3c11 Ehmt2 Ahcy Nanos2 Pou5f1 Dnmt3a Ahcyl2 Mat1a Piwil4
